# N-acylphosphatidylethanolamine-specific phospholipase D activity

Organism: Xenopus laevis
Source: Gene Ontology annotations
Aspect: molecular function
Evidence codes: IEA electronic annotation

Catalysis of the reaction: an N-acyl-1,2-diacyl-sn-glycero-3-phosphoethanolamine (NAPE) + H2O = an N-acylethanolamine (NAE) + a 1,2-diacyl-sn-glycero-3-phosphate + H+.

Genes annotated directly (2):
- napepld.S (N-acyl phosphatidylethanolamine phospholipase D S homeolog): enables, IEA
- napepld.L (N-acyl phosphatidylethanolamine phospholipase D L homeolog): enables, IEA

Identifier: GO:0070290
Synonyms: N-acyl-phosphatidylethanolamine-specific phospholipase D activity; NAPE-specific phospholipase D activity
Parent terms: is a D-type glycerophospholipase activity
